Organism: Mus musculus
Source: miEAA, NPInter mature

microRNAs (14):
- mmu-miR-136-3p
- mmu-miR-199b-3p
- mmu-miR-721
- mmu-miR-882
- mmu-miR-1932
- mmu-miR-185-5p
- mmu-miR-669g
- mmu-miR-301b-3p
- mmu-miR-677-5p
- mmu-miR-199a-3p
- mmu-miR-466l-3p
- mmu-miR-504-5p
- mmu-miR-130b-3p
- mmu-miR-3473a

microRNA set: Rbm24
